inter-Golgi cisterna vesicle-mediated transport
Sus scrofa, Gene Ontology annotations

The directed movement of substances from one Golgi cisterna to another, mediated by small transport vesicles.

Identifier: GO:0048219
Synonyms: inter-Golgi cisterna transport
Parent terms: is a intra-Golgi vesicle-mediated transport
Aspect: biological process
Evidence codes: IBA biological aspect of ancestor

Genes annotated directly (1):
- GOSR1 (golgi SNAP receptor complex member 1): involved in, IBA
